Disease: Autosomal dominant Charcot-Marie-Tooth disease type 2E
Species: Homo sapiens
Database: Orphanet rare diseases and associated genes
Description: A form of axonal Charcot-Marie-Tooth disease, a peripheral sensorimotor neuropathy, with onset in the first to 6th decade with a gait anomaly and a leg weakness that reaches the arms secondarily. Tendon reflexes are reduced or absent and, after years, all patients have a pes cavus. Other signs may be present, including hearing loss and postural tremor.
Identifier: ORPHA:99939
Parent terms: is a Autosomal dominant Charcot-Marie-Tooth disease type 2

Associated genes (1):
- NEFL (neurofilament light chain): disease-causing germline mutation(s), PMID:20301462
